Organism: Danio rerio
Source: FishEnrichr library GO Biological Process GeneRIF Predicted zscore
Set type: genes predicted for the term from their co-expression with genes already linked to it

Genes (85):
- abcc4 (ATP binding cassette subfamily C member 4 (PEL blood group))
- agt (angiotensinogen)
- ak2 (adenylate kinase 2)
- aldh1l1 (aldehyde dehydrogenase 1 family, member L1)
- aldh7a1 (aldehyde dehydrogenase 7 family, member A1)
- angptl3 (angiopoietin like 3)
- apoa4b.1 (apolipoprotein A4 b, tandem duplicate 1)
- apoba (apolipoprotein Ba)
- ar (androgen receptor)
- bmp2a (bone morphogenetic protein 2a)
- cat (catalase)
- ccr7 (C-C motif chemokine receptor 7)
- cd36 (CD36 molecule (CD36 blood group))
- cdo1 (cysteine dioxygenase, type I)
- cisha (cytokine inducible SH2 containing protein a)
- cldn15lb (claudin 15-like b)
- cnpy1 (canopy FGF signaling regulator 1)
- cyp1a (cytochrome P450, family 1, subfamily A)
- cyp27b1 (cytochrome P450 family 27 subfamily B member 1)
- cyp3a65 (cytochrome P450, family 3, subfamily A, polypeptide 65)
- dio2 (iodothyronine deiodinase 2)
- eepd1 (endonuclease/exonuclease/phosphatase family domain containing 1)
- eif3ha (eukaryotic translation initiation factor 3, subunit H, a)
- elovl2 (ELOVL fatty acid elongase 2)
- esr2a (estrogen receptor 2a)
- esr2b (estrogen receptor 2b)
- ezra (ezrin a)
- f10 (coagulation factor X)
- fabp2 (fatty acid binding protein 2, intestinal)
- fgf19 (fibroblast growth factor 19)
- fn1b (fibronectin 1b)
- foxa2 (forkhead box A2)
- furina (furin, paired basic amino acid cleaving enzyme a)
- gamt (guanidinoacetate N-methyltransferase)
- gapdh (glyceraldehyde-3-phosphate dehydrogenase)
- gcgra (glucagon receptor a)
- gpx4a (glutathione peroxidase 4a)
- hamp (hepcidin antimicrobial peptide)
- hnf1ba (HNF1 homeobox Ba)
- hsd17b4 (hydroxysteroid 17-beta dehydrogenase 4)
- igf1 (insulin like growth factor 1)
- igfbp1a (insulin like growth factor binding protein 1a)
- igfbp2a (insulin like growth factor binding protein 2a)
- ihha (Indian hedgehog signaling molecule a)
- il7r (interleukin 7 receptor)
- kcng4b (potassium voltage-gated channel modifier subfamily G member 4b)
- leg1.1 (liver-enriched gene 1, tandem duplicate 1)
- leg1.2 (liver-enriched gene 1, tandem duplicate 2)
- mavs (mitochondrial antiviral signaling protein)
- mcc (MCC regulator of WNT signaling pathway)
- met (MET proto-oncogene, receptor tyrosine kinase)
- mthfd1b (methylenetetrahydrofolate dehydrogenase (NADP+ dependent) 1b)
- mttp (microsomal triglyceride transfer protein)
- myo1b (myosin IB)
- nherf1a (NHERF family PDZ scaffold protein 1a)
- nme2b.1 (NME/NM23 nucleoside diphosphate kinase 2b, tandem duplicate 1)
- nr5a2 (nuclear receptor subfamily 5, group A, member 2)
- onecutl (one cut domain, family member, like)
- optn (optineurin)
- osbpl2b (oxysterol binding protein-like 2b)
- p2rx4a (purinergic receptor P2X, ligand-gated ion channel, 4a)
- park7 (parkinson protein 7)
- pgk1 (phosphoglycerate kinase 1)
- pgrmc1 (progesterone receptor membrane component 1)
- pkz (protein kinase containing Z-DNA binding domains)
- pllp (plasmolipin)
- plxnb2a.1 (plexin b2a, tandem duplicate 1)
- rbp4 (retinol binding protein 4, plasma)
- rpl22l1 (ribosomal protein L22-like 1)
- rpl5a (ribosomal protein L5a)
- sdc2 (syndecan 2)
- shbg (sex hormone-binding globulin)
- slc16a7 (solute carrier family 16 member 7)
- slc26a2 (solute carrier family 26 member 2)
- slc31a1 (solute carrier family 31 member 1)
- slc34a2a (solute carrier family 34 member 2a)
- slco1d1 (solute carrier organic anion transporter family, member 1D1)
- sod1 (superoxide dismutase 1, soluble)
- tfa (transferrin-a)
- tfr2 (transferrin receptor 2)
- th2 (tyrosine hydroxylase 2)
- tm4sf4 (transmembrane 4 L six family member 4)
- tm4sf5 (transmembrane 4 L six family member 5)
- ush1c (Usher syndrome 1C)
- vtg1 (vitellogenin 1)

Gene list: gluconeogenesis (GO:0006094)
